# PMC3702285-cddis2013211x6.pdf-46-PLAG1 PLAG1

Organism: Homo sapiens
Source: Enrichr library Rummagene transcription factors
Set type: gene sets mined from supplementary tables of open-access papers
Resource: https://rummagene.com/

Genes (39):
ADAM9 ADK ATG5 ATP6V1C1 BEX3 CCDC7 CFAP206 DNAI3 DUSP1 EAF1 GABPA HELB IFT54 KLHL2 LPCAT2 NCF2 NIPAL2 OBSL1 PRKAB2 PRR16 QPCT RAB2A RASSF4 RHCE RHD
SACS SAMD4A SAT1 SC5D SLK SNX3 THUMPD1 TMEM167B TMEM68 TSPAN3 UBA6 VPS13B YTHDF3 ZNF219

Study: PMC3702285
